# TCMDC-123480

Organism: Homo sapiens
Source: DGIdb

Targets (4):
- GLP1R (glucagon like peptide 1 receptor): DTC
- RAB9A (RAB9A, member RAS oncogene family): DTC
- BRCA1 (BRCA1 DNA repair associated): DTC
- NPC1 (NPC intracellular cholesterol transporter 1): DTC
